# mesna

Organism: Homo sapiens
Source: DSigDB
Evidence: PubChem bioassay activity

Targets (1):
- MAPT (microtubule associated protein tau): Potency 22.3872 uM
